Organism: Bos taurus
Source: Gene Ontology annotations
Aspect: molecular function
Evidence codes: IBA biological aspect of ancestor; IEA electronic annotation; ISS sequence or structural similarity

Genes annotated directly (3):
- PYGB: enables, IEA; IBA
- PYGL: enables, IEA; IBA
- PYGM: enables, IEA; IBA; ISS

GO term: glycogen phosphorylase activity
Catalysis of the reaction: glycogen + phosphate = maltodextrin + alpha-D-glucose 1-phosphate.
Identifier: GO:0008184
Parent terms: is a 1,4-alpha-oligoglucan phosphorylase activity
